Disease: hypochromic anemia
Species: Homo sapiens
Database: Alliance of Genome Resources disease annotations
Description: An anemia that is characterized by a decrease in the ratio of the weight of hemoglobin to the volume of the erythrocyte. As a result, the red cells have an area of central pallor which is increased in size. The leading cause is iron deficiency.
Identifier: DOID:11759
Synonyms: chloroses; chlorosis; hypochromic anemias
Parent terms: is a anemia
Child terms with annotated genes: hypochromic microcytic anemia (25)
Evidence codes: IAGP association of genotype and phenotype; IEA electronic annotation

Associated genes (1):
- SLC11A2 (solute carrier family 11 member 2): implicated via orthology, IEA based on Slc11a2 (Rno) | implicated, IAGP PMID:16439678

Further genes annotated to more specific terms (24):
- ALAS2 (5'-aminolevulinate synthase 2)
- APP (amyloid beta precursor protein)
- ATP7A (ATPase copper transporting alpha)
- C1QA (complement C1q A chain)
- CRP (C-reactive protein)
- CST3 (cystatin C)
- FN1 (fibronectin 1)
- GPX1 (glutathione peroxidase 1)
- GSR (glutathione-disulfide reductase)
- HAMP (hepcidin antimicrobial peptide)
- HFE (homeostatic iron regulator)
- HP (haptoglobin)
- IL6 (interleukin 6)
- IREB2 (iron responsive element binding protein 2)
- ITGA2 (integrin subunit alpha 2)
- KAT5 (lysine acetyltransferase 5)
- MB (myoglobin)
- PON1 (paraoxonase 1)
- SLC11A1 (solute carrier family 11 member 1)
- SLC40A1 (solute carrier family 40 member 1)
- SLC4A1 (solute carrier family 4 member 1 (Diego blood group))
- TF (transferrin)
- TFRC (transferrin receptor)
- TNF (tumor necrosis factor)
